Organism: Xenopus laevis
Source: Alliance of Genome Resources disease annotations
Evidence codes: IEA electronic annotation

Associated genes (2):
- shmt2.L (serine hydroxymethyltransferase 2 (mitochondrial) L homeolog): implicated via orthology, IEA based on SHMT2 (Hsa)
- shmt2.S (serine hydroxymethyltransferase 2 (mitochondrial) S homeolog): implicated via orthology, IEA based on SHMT2 (Hsa)

Disease: neurodevelopmental disorder with cardiomyopathy, spasticity, and brain abnormalities
An mitochondrial metabolism disease characterized by global neurodevelopmental delay, severely impaired intellectual development, poor overall growth, spasticity of the lower limbs resulting in gait difficulties, and progressive hypertrophic cardiomyopathy or cardiac developmental anomalies that has material basis in homozygous or compound heterozygous mutation in the SHMT2 gene on chromosome 12q13.3.
Identifier: DOID:0070543
Synonyms: NEDCASB; SHMT2-RELATED CONDITION
Parent terms: is a cardiomyopathy; is a autosomal recessive disease; is a mitochondrial metabolism disease; is a Neurodevelopmental Disorders; is a Muscle Spasticity; is a amino acid metabolic disorder
